# GSK-3 Inhibitor IX

Organism: Homo sapiens
Source: DSigDB
Evidence: kinase inhibitor profiling, RBC panel

Targets (19):
- ABL2 (ABL proto-oncogene 2, non-receptor tyrosine kinase): 8.39% of control activity at 0.5uM
- BLK (BLK proto-oncogene, Src family tyrosine kinase): 11.28% of control activity at 0.5uM
- BRSK1 (BR serine/threonine kinase 1): 14.63% of control activity at 0.5uM
- BTK (Bruton tyrosine kinase): 13.06% of control activity at 0.5uM
- CAMK2A (calcium/calmodulin dependent protein kinase II alpha): 13.92% of control activity at 0.5uM
- CDK2 (cyclin dependent kinase 2): 7.66% of control activity at 0.5uM
- CDK5 (cyclin dependent kinase 5): 12.41% of control activity at 0.5uM
- FGR (FGR proto-oncogene, Src family tyrosine kinase): 2.99% of control activity at 0.5uM
- FLT3 (fms related receptor tyrosine kinase 3): 4.02% of control activity at 0.5uM
- FYN (FYN proto-oncogene, Src family tyrosine kinase): 5.05% of control activity at 0.5uM
- GSK3A (glycogen synthase kinase 3 alpha): 3.6% of control activity at 0.5uM
- GSK3B (glycogen synthase kinase 3 beta): 3.77% of control activity at 0.5uM
- HCK (HCK proto-oncogene, Src family tyrosine kinase): 13.3% of control activity at 0.5uM
- LYN (LYN proto-oncogene, Src family tyrosine kinase): 14.68% of control activity at 0.5uM; 5.98% of control activity at 0.5uM
- MAP3K9 (mitogen-activated protein kinase kinase kinase 9): 9.21% of control activity at 0.5uM
- NTRK2 (neurotrophic receptor tyrosine kinase 2): 10.35% of control activity at 0.5uM
- NTRK3 (neurotrophic receptor tyrosine kinase 3): 4.98% of control activity at 0.5uM
- RET (ret proto-oncogene): 0.06% of control activity at 0.5uM
- SRC (SRC proto-oncogene, non-receptor tyrosine kinase): 7.64% of control activity at 0.5uM
